Organism: Caenorhabditis elegans
Source: Alliance of Genome Resources curated wild-type expression

Genes expressed here (27):
- mec-6 (Mechanosensory abnormality protein 6): (Nematoda Life Stage, in situ reporter) PMID:12478294
- ceh-13 (Homeobox protein ceh-13): (Nematoda Life Stage, in situ reporter) PMID:12812794
- che-13 (Intraflagellar transport protein che-13): (Nematoda Life Stage, in situ reporter) PMID:12651157
- sop-3 (Mediator complex subunit 1;Mediator of RNA polymerase II transcription subunit 1.1): (Nematoda Life Stage, in situ reporter) PMID:11171401
- cho-1 (High-affinity choline transporter 1): (Nematoda Life Stage, in situ reporter) PMID:26705699
- arl-13 (ADP-ribosylation factor-like protein 13B): (Nematoda Life Stage, in situ reporter) PMID:15314642
- eat-20 (Abnormal pharyngeal pumping eat-20): (Nematoda Life Stage, immunohistochemistry) PMID:10655217
- arl-6 (ADP-ribosylation factor-like protein 6): (Nematoda Life Stage, in situ reporter) PMID:15314642
- mab-21 (Protein male abnormal 21): (Nematoda Life Stage, in situ reporter) PMID:11500979
- bbs-2 (BBSome complex member bbs-2): (Nematoda Life Stage, in situ reporter) PMID:14520415
- osm-5 (Intraflagellar transport protein 88 homolog): (Nematoda Life Stage, in situ reporter) PMID:11290289; (Nematoda Life Stage, immunohistochemistry) PMID:11290289
- ida-1 (Receptor-type tyrosine-protein phosphatase-like ida-1): (Nematoda Life Stage, in situ reporter) PMID:11086294
- bbs-1 (BBSome complex member BBS1): (Nematoda Life Stage, in situ reporter) PMID:14520415
- che-2 (WD_REPEATS_REGION domain-containing protein): (Nematoda Life Stage, in situ reporter) PMID:10518500
- bbs-8 (Tetratricopeptide repeat protein 8): (Nematoda Life Stage, in situ reporter) PMID:14520415
- mab-3 (Protein male abnormal 3): (Nematoda Life Stage, in situ reporter) PMID:11003845
- unc-130 (Forkhead box protein unc-130): (Nematoda Life Stage, in situ reporter) PMID:11018016
- mab-23 (DM domain-containing protein mab-23): (Nematoda Life Stage, in situ reporter) PMID:12231628
- ins-2 (putative insulin-like peptide beta-type 2): (Nematoda Life Stage, in situ reporter) PMID:11274053
- ldb-1 (LIM domain-binding protein 1;LIM interaction domain-containing protein): (Nematoda Life Stage, in situ reporter) PMID:10993673
- osm-12 (BBSome complex member bbs-7): (Nematoda Life Stage, in situ reporter) PMID:14520415
- bbs-5 (BBSome complex member bbs-5): (Nematoda Life Stage, in situ reporter) PMID:15137946
- unc-17 (Vesicular acetylcholine transporter unc-17): (Nematoda Life Stage, in situ reporter) PMID:26705699
- pkd-2 (Polycystin-2): (Nematoda Life Stage, immunohistochemistry) PMID:11553327; (Nematoda Life Stage, in situ reporter) PMID:18261976; 2 more
- lov-1 (Location of vulva defective 1): (Nematoda Life Stage, in situ reporter) PMID:10517638
- dmd-3 (Doublesex- and mab-3-related transcription factor dmd-3): (Nematoda Life Stage, in situ reporter) PMID:18550714
- mab-20 (Semaphorin-2A): (Nematoda Life Stage, in situ reporter) PMID:10648234

Structure: R1AR
Post-embryonic cell of pedigree V5R.pppppaaa, male sensory rays, neuron, striated rootlet.
Identifier: WBbt:0004050
Synonyms: V5R.pppppaaa
Parent terms: is a post-embryonic cell; is a R1A; part of ray 1 right
